ventral mandibular arch
Danio rerio, Alliance of Genome Resources curated wild-type expression

The ventral portion of the first pharyngeal arch, comprising the lower jaw.

Identifier: ZFA:0001273
Synonyms: lower jaw; mandible; mandibular series
Parent terms: is a anatomical entity; is a anatomical cluster; part of oral region; part of mandibular arch skeleton
Child terms with annotated genes: dentary (19); retroarticular (4); anguloarticular (8); Meckel's cartilage (75)
Aspect: zebrafish anatomy

Genes expressed here (46):
- ahr2 (aryl hydrocarbon receptor 2): (Larval:Protruding-mouth, RNA in situ) PMID:12151636
- arnt2 (aryl hydrocarbon receptor nuclear translocator 2): (Larval:Protruding-mouth, RNA in situ) PMID:12151636
- bdnf (brain derived neurotrophic factor): (Larval:Day 4, immunohistochemistry) PMID:11600319
- cacna1c (calcium voltage-gated channel subunit alpha1 C): (Larval:Protruding-mouth, RNA in situ) PMID:23549079
- casr (calcium sensing receptor): (Juvenile:Days 30-44, immunohistochemistry) PMID:23911792
- chst6 (carbohydrate sulfotransferase 6): (Larval:Protruding-mouth, RNA in situ) PMID:39642091; (Hatching:Pec-fin, RNA in situ) PMID:39642091
- col10a1a (collagen, type X, alpha 1a): (Larval:Day 4, RNA in situ) PMID:21670068
- col11a1a (collagen, type XI, alpha 1a): (Larval:Protruding-mouth, immunohistochemistry) PMID:34526111
- col1a2 (collagen, type I, alpha 2): (Larval:Day 4, RNA in situ) PMID:21670068
- dlx2a (distal-less homeobox 2a): (Hatching:Long-pec, RNA in situ) PMID:31365163
- dym (dymeclin): (Larval:Day 5, RNA in situ) PMID:21280149
- evplb (envoplakin b): (Larval:Protruding-mouth, RNA in situ); (Larval:Day 5, RNA in situ)
- fadd (Fas associated via death domain): (Hatching:Long-pec, RNA in situ) PMID:17656375
- fbln2 (fibulin 2): (Larval:Protruding-mouth, RNA in situ) PMID:38970771
- fgf8a (fibroblast growth factor 8a): (Adult, RNA in situ) PMID:17448458
- fgfr1a (fibroblast growth factor receptor 1a): (Larval:Protruding-mouth, RNA in situ) PMID:25478689
- frzb (frizzled related protein): (Hatching:Long-pec, RNA in situ) PMID:23806211
- fzd7a (frizzled class receptor 7a): (Hatching:Long-pec, RNA in situ) PMID:23806211
- gdf5 (growth differentiation factor 5): (Larval:Protruding-mouth, RNA in situ) PMID:19948063
- gria4b (glutamate ionotropic receptor AMPA type subunit 4b): (Larval:Protruding-mouth, RNA in situ) PMID:18224707
- htr2b (5-hydroxytryptamine receptor 2B): (Larval:Protruding-mouth, RNA in situ) PMID:38477756; (Hatching:Long-pec, RNA in situ) PMID:38477756
- ltbp1 (latent transforming growth factor beta binding protein 1): (Larval:Protruding-mouth, RNA in situ) PMID:35320333
- mb (myoglobin): (Larval:Day 4, RNA in situ) PMID:19378255
- mecp2 (methyl CpG binding protein 2): (Adult, RT-PCR)
- mef2ca (myocyte enhancer factor 2ca): (Adult, RT-PCR) PMID:26705761
- mef2cb (myocyte enhancer factor 2cb): (Adult, RT-PCR) PMID:26705761
- myog (myogenin): (Hatching:Long-pec, RNA in situ) PMID:21288905
- nap1l1 (nucleosome assembly protein 1-like 1): (Larval:Protruding-mouth, RNA in situ)
- nectin1a (nectin cell adhesion molecule 1a): (Hatching:Long-pec, RNA in situ) PMID:33436952
- nkx3-2 (NK3 homeobox 2): (Hatching:Pec-fin, RNA in situ) PMID:19948063
- nos2b (nitric oxide synthase 2b, inducible): (Hatching:Long-pec, RNA in situ) PMID:18498112
- pappa2 (pappalysin 2): (Hatching:Long-pec, RNA in situ) PMID:25236600
- pitx2 (paired-like homeodomain 2): (Hatching:Long-pec, RNA in situ)
- ran (RAN, member RAS oncogene family): (Larval:Protruding-mouth, RNA in situ); (Larval:Day 5, RNA in situ)
- rltgr (RAMP-like triterpene glycoside receptor): (Adult, RT-PCR) PMID:29044184
- rpe65b (retinoid isomerohydrolase RPE65 b): (Larval:Protruding-mouth, RNA in situ) PMID:17868371
- runx2b (RUNX family transcription factor 2b): (Larval:Protruding-mouth, RNA in situ) PMID:30424580
- s100a10b (S100 calcium binding protein A10b): (Larval:Day 5, RNA in situ) PMID:18275604
- sbf1 (SET binding factor 1): (Larval:Protruding-mouth, RNA in situ) PMID:40066109
- sod3b (superoxide dismutase 3, extracellular b): (Adult, RT-PCR) PMID:33476796
- sox9a (SRY-box transcription factor 9a): (Hatching:Long-pec, RNA in situ) PMID:30424580
- vwa1 (von Willebrand factor A domain containing 1): (Larval:Day 4, RNA in situ) PMID:33015062; (Larval:Protruding-mouth, RNA in situ) PMID:33015062; 1 more
- wnt11f2 (wnt 11, family member 2): (Hatching:Long-pec, RNA in situ) PMID:21756345
- zfhx3b (zinc finger homeobox 3b): (Hatching:Long-pec, RNA in situ) PMID:39320016
- zfhx4 (zinc finger homeobox 4): (Hatching:Long-pec, RNA in situ) PMID:39320016
- zfp36l1a (ZFP36 like 1 zinc finger CCCH-type a): (Larval:Protruding-mouth, RNA in situ)

Further genes annotated to more specific terms (71):
- cyp26b1 (cytochrome P450 family 26 subfamily B member 1)
- dlx6a (distal-less homeobox 6a)
- bglap (bone gamma-carboxyglutamate protein)
- ccn2a (cellular communication network factor 2a)
- polr1c (RNA polymerase I and III subunit C)
- frk (fyn related Src family tyrosine kinase)
- nfybb (nuclear transcription factor Y, beta b)
- dlx4b (distal-less homeobox 4b)
- matn4 (matrilin 4)
- vcanb (versican b)
- matn1 (matrilin 1)
- creb3l2 (cAMP responsive element binding protein 3 like 2)
- spp1 (secreted phosphoprotein 1)
- esrp1 (epithelial splicing regulatory protein 1)
- fgfr3 (fibroblast growth factor receptor 3)
- jun (Jun proto-oncogene, AP-1 transcription factor subunit)
- xylt1 (xylosyltransferase I)
- fgfr2 (fibroblast growth factor receptor 2)
- bmper (BMP binding endothelial regulator)
- fat3a (FAT atypical cadherin 3a)
- lgr4 (leucine rich repeat containing G protein-coupled receptor 4)
- rspo3 (R-spondin 3)
- ctnnd1 (catenin delta 1)
- adamts15a (ADAM metallopeptidase with thrombospondin type 1 motif, 15a)
- mgp (matrix Gla protein)
- sp7 (Sp7 transcription factor)
- sgms2b (sphingomyelin synthase 2b)
- pitx3 (paired-like homeodomain 3)
- nr5a2 (nuclear receptor subfamily 5, group A, member 2)
- ptgdsb.1 (prostaglandin D2 synthase b, tandem duplicate 1)
- ctsk (cathepsin K)
- rspo2 (R-spondin 2)
- dlx5a (distal-less homeobox 5a)
- col11a1b (collagen, type XI, alpha 1b)
- vdra (vitamin D receptor a)
- hapln1a (hyaluronan and proteoglycan link protein 1a)
- col11a2 (collagen, type XI, alpha 2)
- runx2a (RUNX family transcription factor 2a)
- barx1 (BARX homeobox 1)
- dlx2b (distal-less homeobox 2b)
- sost (sclerostin)
- six1b (SIX homeobox 1b)
- msmo1 (methylsterol monooxygenase 1)
- tnfrsf1b (tumor necrosis factor receptor superfamily, member 1B)
- sesn1 (sestrin 1)
- gsc (goosecoid)
- gnav1 (guanine nucleotide binding protein (G protein) alpha v1)
- iqgap1 (IQ motif containing GTPase activating protein 1)
- shox (shox homeobox)
- lgr6 (leucine rich repeat containing G protein-coupled receptor 6)
- tnmd (tenomodulin)
- tln1 (talin 1)
- ccn2b (cellular communication network factor 2b)
- pappaa (pregnancy-associated plasma protein A, pappalysin 1a)
- ihha (Indian hedgehog signaling molecule a)
- dlx3b (distal-less homeobox 3b)
- col2a1a (collagen, type II, alpha 1a)
- sparc (secreted protein, acidic, cysteine-rich (osteonectin))
- dlx4a (distal-less homeobox 4a)
- wnt9a (wingless-type MMTV integration site family, member 9A)
- fjx1 (four-jointed box kinase 1)
- acana (aggrecan a)
- disc1 (DISC1 scaffold protein)
- dcn (decorin)
- dlx1a (distal-less homeobox 1a)
- dchs2 (dachsous cadherin-related 2)
- ucmab (upper zone of growth plate and cartilage matrix associated b)
- grip2b (glutamate receptor interacting protein 2b)
- adam12b (ADAM metallopeptidase domain 12b)
- col5a1 (collagen type V alpha 1 chain)
- sox9b (SRY-box transcription factor 9b)
